# Cellular senescence

Organism: Rattus norvegicus
Source: miEAA, KEGG mature

microRNAs (42):
- rno-miR-30b-5p
- rno-miR-9a-5p
- rno-miR-26b-5p
- rno-miR-24-3p
- rno-miR-18a-5p
- rno-miR-144-3p
- rno-miR-216a-5p
- rno-miR-26a-5p
- rno-miR-98-5p
- rno-miR-1-3p
- rno-miR-30c-1-3p
- rno-miR-16-5p
- rno-miR-30c-5p
- rno-miR-351-5p
- rno-miR-93-5p
- rno-miR-181a-5p
- rno-miR-129-5p
- rno-miR-200a-3p
- rno-miR-138-5p
- rno-miR-145-5p
- rno-miR-338-3p
- rno-miR-34a-5p
- rno-miR-181d-3p
- rno-miR-290
- rno-miR-350
- rno-let-7a-5p
- rno-miR-212-3p
- rno-miR-146a-5p
- rno-miR-499-5p
- rno-miR-132-3p
- rno-miR-15b-5p
- rno-miR-30a-5p
- rno-miR-19b-3p
- rno-miR-363-3p
- rno-miR-21-3p
- rno-miR-208b-3p
- rno-miR-29a-3p
- rno-miR-322-5p
- rno-miR-106b-5p
- rno-miR-140-5p
- rno-miR-21-5p
- rno-miR-384-5p
